Set: RNA Polymerase III Transcription Initiation
Species: Homo sapiens
Database: Harmonizome dataset Reactome Pathways 2024
Link: https://reactome.org/PathwayBrowser/#/R-HSA-76046
Set type: pathway
Association: protein-pathway associations from curated pathways
Measurement: association by literature curation

Genes (36):
- BDP1 (BDP1 general transcription factor IIIB subunit)
- BRF1 (BRF1 general transcription factor IIIB subunit)
- BRF2 (BRF2 general transcription factor IIIB subunit)
- CRCP (CGRP receptor component)
- GTF3A (general transcription factor IIIA)
- GTF3C1 (general transcription factor IIIC subunit 1)
- GTF3C2 (general transcription factor IIIC subunit 2)
- GTF3C3 (general transcription factor IIIC subunit 3)
- GTF3C4 (general transcription factor IIIC subunit 4)
- GTF3C5 (general transcription factor IIIC subunit 5)
- GTF3C6 (general transcription factor IIIC subunit 6)
- POLR1C (RNA polymerase I and III subunit C)
- POLR1D (RNA polymerase I and III subunit D)
- POLR2E (RNA polymerase II, I and III subunit E)
- POLR2F (RNA polymerase II, I and III subunit F)
- POLR2H (RNA polymerase II, I and III subunit H)
- POLR2K (RNA polymerase II, I and III subunit K)
- POLR2L (RNA polymerase II, I and III subunit L)
- POLR3A (RNA polymerase III subunit A)
- POLR3B (RNA polymerase III subunit B)
- POLR3C (RNA polymerase III subunit C)
- POLR3D (RNA polymerase III subunit D)
- POLR3E (RNA polymerase III subunit E)
- POLR3F (RNA polymerase III subunit F)
- POLR3G (RNA polymerase III subunit G)
- POLR3GL (RNA polymerase III subunit GL)
- POLR3H (RNA polymerase III subunit H)
- POLR3K (RNA polymerase III subunit K)
- POU2F1 (POU class 2 homeobox 1)
- SNAPC1 (small nuclear RNA activating complex polypeptide 1)
- SNAPC2 (small nuclear RNA activating complex polypeptide 2)
- SNAPC3 (small nuclear RNA activating complex polypeptide 3)
- SNAPC4 (small nuclear RNA activating complex polypeptide 4)
- SNAPC5 (small nuclear RNA activating complex polypeptide 5)
- TBP (TATA-box binding protein)
- ZNF143 (zinc finger protein 143)
